Relations of Homo sapiens GPRASP2 in MSigDB transcription factor motif sets, through Pathway Commons

GPRASP2 has its expression controlled by ATF3; HSF1; HSF2; SP1.